Organism: Homo sapiens
Source: Enrichr library Virus-Host PPI P-HIPSTer 2020
Set type: human proteins that interact, or are predicted to interact, with a virus or viral protein
Resource: http://phipster.org/

Genes (15):
RBL2, RB1, GRB2, SFN, YWHAG, YWHAH, STAT3, YWHAB, YWHAZ, YWHAQ, YWHAE, ATM, RBL1, STAT1, SRC

Set: Vaccinia virus Ankara 17.0k hypothetical protein
